Organism: Mus musculus
Source: Gene Ontology annotations
Aspect: molecular function
Evidence codes: IBA biological aspect of ancestor; IEA electronic annotation; ISO sequence orthology; ISS sequence or structural similarity

Genes annotated directly (1):
- Gldc (glycine decarboxylase): enables, IEA; ISS; IBA; ISO

GO term: glycine dehydrogenase (decarboxylating) activity
Catalysis of the reaction: N(6)-[(R)-lipoyl]-L-lysyl-[glycine-cleavage complex H protein] + glycine + H+ = N(6)-[(R)-S(8)-aminomethyldihydrolipoyl]-L-lysyl-[glycine-cleavage complex H protein] + CO2.
Identifier: GO:0004375
Parent terms: is a oxidoreductase activity, acting on the CH-NH2 group of donors, disulfide as acceptor
